# nephrotic syndrome type 2

Organism: Rattus norvegicus
Source: Rat Genome Database disease ontology annotations
Evidence codes: ISO sequence orthology

A familial nephrotic syndrome characterized by steroid resistance and childhood onset of proteinuria, hypoalbuminemia, hyperlipidemia, and edema that has material basis in homozygous or compound heterozygous mutation in the NPHS2 gene encoding podocin on chromosome 1q25-q31.

Genes annotated directly (21):
- Anxa5 (annexin A5): ISO PMID:17999093
- Apoe (apolipoprotein E): ISO from ClinVar PMID:15256764
- Avil (advillin): ISO from ClinVar PMID:25741868
- Col4a4 (collagen type IV alpha 4 chain): ISO from ClinVar PMID:25741868
- Col4a5 (collagen type IV alpha 5 chain): ISO from ClinVar PMID:24304881
- Crb2 (crumbs cell polarity complex component 2): ISO from ClinVar PMID:25557779
- Dgke (diacylglycerol kinase epsilon): ISO from ClinVar PMID:25741868
- Fat1 (FAT atypical cadherin 1): ISO from ClinVar PMID:25615407
- Nphs2 (NPHS2 stomatin family member, podocin): ISO from OMIM; ISO from ClinVar PMID:10742096; ISO from CTD PMID:21171529
- Nr3c1 (nuclear receptor subfamily 3, group C, member 1): ISO PMID:20419394
- Nup205 (nucleoporin 205): ISO from CTD PMID:26878725
- Nup93 (nucleoporin 93): ISO from ClinVar; ISO from CTD PMID:26878725
- Pkd1 (polycystin 1, transient receptor potential channel interacting): ISO from ClinVar PMID:25741868
- Pla2g7 (phospholipase A2 group VII): disease progression, ISO PMID:9853251
- Plce1 (phospholipase C, epsilon 1): ISO PMID:20591883
- Ren (renin): ISO from ClinVar
- Sgpl1 (sphingosine-1-phosphate lyase 1): ISO from ClinVar PMID:25741868
- Smarcal1 (SNF2 related chromatin remodeling annealing helicase 1): ISO from ClinVar PMID:11799392
- Trpc6 (transient receptor potential cation channel, subfamily C, member 6): ISO PMID:21511817
- Wt1 (WT1 transcription factor): ISO from ClinVar PMID:10762296
- Xpo5 (exportin 5): ISO from CTD PMID:26878725

Identifier: DOID:0080379
Synonyms: NPHS2; NPHS2-related condition; SRN1; steroid-resistant nephrotic syndrome; steroid-resistant nephrotic syndrome, autosomal recessive; steroid-resistant nephrotic syndrome, familial idiopathic
Parent terms: is a autosomal recessive disease; is a focal segmental glomerulosclerosis; is a familial nephrotic syndrome
